Set: HEPATOCELLULAR CARCINOMA
Species: Homo sapiens
Database: Enrichr library ClinVar 2025
Set type: genes associated with a disease
Resource: https://www.ncbi.nlm.nih.gov/clinvar/

Genes (11):
CTNNB1, ARTN, RAD50, PROC, AXIN1, VDR, TP53, CASP8, RET, SLTM, PIK3CA
